GO term: protein kinase A catalytic subunit binding
Species: Canis lupus familiaris
Database: Gene Ontology annotations
Description: Binding to one or both of the catalytic subunits of protein kinase A.
Identifier: GO:0034236
Synonyms: PKA catalytic subunit binding
Parent terms: is a protein kinase binding; is a protein kinase A binding
Aspect: molecular function
Evidence codes: IBA biological aspect of ancestor; IEA electronic annotation

Genes annotated directly (3):
- PRKAR1A (protein kinase cAMP-dependent type I regulatory subunit alpha): enables, IBA; IEA
- PRKAR1B (protein kinase cAMP-dependent type I regulatory subunit beta): enables, IBA; IEA
- PRKAR2A (protein kinase cAMP-dependent type II regulatory subunit alpha): enables, IBA; IEA

Genes annotated directly: enables, IEA (8):
SMO, KCNQ1, PRKAR2B, GSK3A, GSK3B, EZR, CSK, RYR2
